Organism: Homo sapiens
Source: Enrichr library lncHUB lncRNA Co-Expression
Set type: genes whose expression correlates most with the named gene across public RNA-seq samples
Resource: https://amp.pharm.mssm.edu/lnchub/

Genes (100):
ACAP1 ADA AKNA APBB1IP ARHGAP15 ARHGAP25 ARHGAP30 ARHGAP4 ARHGAP9 ARHGEF1 BIN2 BTK CARMIL2 CBFA2T3 CD19 CD1C CD1D CD2 CD247 CD37 CD3D CD3E CD48 CD6 CD7
CERKL CORO1A CXorf65 DEF6 DOCK2 DOK3 FAM78A FERMT3 FMNL1 GCSAM GMFG GPSM3 GRAP GRAP2 HCLS1 HCST ICAM3 IKZF1 IL16 INPP5D ITGAL JAK3 KLHL6 LAIR1 LAT
LCK LIMD2 LPXN LTB LY9 LYL1 MAP4K1 MFNG MYO1G MZB1 NCF4 NCKAP1L NLRC3 P2RX5 PARVG PTPN6 PTPN7 PTPRCAP PVRIG RAB37 RAC2 RASAL3 RASGRP2 RCSD1 RHOH
RNASEH2B S1PR4 SASH3 SEPTIN1 SEPTIN6 SH2D1A SIT1 SLA SLAMF1 SNX20 SP140 TBC1D10C TESPA1 TIPE2 TMC8 TMEM131L TMIGD2 TRAF3IP3 TRAT1 TTC24 UBASH3A VAV1 WAS WDFY4 ZAP70

Gene set: LINC00528
